IL4
Homo sapiens, NetPath, Enrichment Map gene sets

Genes (39):
ATF2, IL4, SPI1, STAT3, MAPK3, MAPK8, SND1, TYK2, RPS6KB1, PTPN11, SYK, IL13RA1, H3C15, IL13, EP300, MAPK11, CREBBP, MAPK1, PLCG2, BAD, CBL, PIK3CA, CXCR4, IL2RG, H3-4,
CEBPA, PIK3CD, CD40, NFKBIA, MAPK14, INPP5D, CEBPB, IKBKB, PTPN6, SHC1, SOCS1, JAK1, NFKB1, CHUK
